RIG-I binding
Xenopus tropicalis, Gene Ontology annotations

Binding to RIG-I, a cytosolic pattern recognition receptor that initiates an antiviral signaling pathway upon binding to viral RNA.

Identifier: GO:0039552
Synonyms: DDX58 binding; DDX58/RIG-I binding
Parent terms: is a signaling receptor binding
Aspect: molecular function
Evidence codes: IBA biological aspect of ancestor

Genes annotated directly (1):
- sec14l5 (SEC14-like lipid binding 5): enables, IBA
